Organism: Rattus norvegicus
Source: miEAA, MNDR mature

microRNAs (2):
- rno-miR-138-5p
- rno-miR-375-3p

microRNA set: Rheumatoid arthritis
